ESRRA (estrogen related receptor alpha)
Homo sapiens, ChEA3 tissue library, lung

Content: genes co-expressed with the factor in samples of this tissue

Co-expressed genes (300):
TRAF7, ZNF787, ZNF598, ZNF768, SCRIB, ZNF205, REPIN1, TMEM250, ZNF865, SCAF1, FBXL19, CENPB, NELFB, AXIN1, MGAT4B, GIPC1, NR2F6, DVL1, DDX54, RABL6, ATXN7L3, PCNX3, POLRMT, PKP3, IRAK1,
CORO1B, SLC4A2, PPP6R1, SLC33A2, SLC2A4RG, ISOC2, CAPN15, LONP1, AHCY, PPP1R14B, ECI1, PPP1R16A, SACK1H, TTLL12, KLF16, FOXK2, MEN1, EEF1A2, SLC25A10, CTDNEP1, LRP5, INTS1, GNB2, DUS1L, IFRD2,
HSF1, GIT1, MAFG, TSSK5P, ENTPD6, UBALD1, SLC52A2, MAZ, TELO2, MOGS, AGRN, BOP1, RAB35, KLC2, HIRA, ZBTB7B, MISP, TMEM54, SLC38A10, TRIM28, PYCR1, PLCB3, SART1, SENP3, RPUSD1,
LRRC45, HNRNPUL2-BSCL2, GJD3, CNOT3, P4HB, C8orf82, YTHDF1, RCC1L, PKN1, PTPA, PRPF19, PPP1R26, MAP3K10, RPS6KA4, MLST8, U2AF2, COASY, TMEM184B, STRN4, SBF1, ZNF777, TAF6L, ATAD3A, PRMT2IP, GMEB2,
CLCN7, GPAA1, SPINDOC, AP3D1, SLC25A22, EEF1G, PES1, RNPEP, MTA1, CLUH, RAI1, VPS51, ZMYND19, SAPCD2, ABHD16B, ANAPC2, SACK1G, TKT, RP11-757F18.3, PELP1, MARK2, SCYL1, GCN1, ATXN2L, GANAB,
TBL3, LAMA5, BAG6, RNF44, ATP13A2, LMTK3, GPS1, DLST, RPLP0, TRAF4, RPL8, PRR22, BCAN, UBQLN4, ADAM15, SHMT2, CIZ1, RUSF1, ARHGEF16, CERS2, CANT1, ZNF512B, GSK3A, TOR4A, RBM10,
FBRSL1, ENTR1, CUEDC1, BCL9L, THEM6, NAT14, SHB, IER5L, SLC3A2, NHSL3, SCAP, KRT7, JUP, PANX2, SREBF2, DAGLA, RNF40, NACC1, STUB1, GTPBP6, TMEM129, HNRNPL, SOX12, FAAP100, RBCK1,
LSM14B, TSPAN17, OGFR, PITPNM1, ERF, GLIS2, NEURL4, TRMT61A, DHCR7, CHMP4B, DOK7, TPRN, SLC1A5, ARL6IP4, TPD52L2, POLDIP2, SMYD5, OPLAH, VARS1, DYNC2I2, APH1A, ENDOG, MROH6, PRR12, RECQL4,
YDJC, ARHGAP39, PPM1G, SSRP1, PTBP1, MRPL12, GALE, SLC39A1, SH3GLB2, BTBD2, PTOV1, RCC2, CAPN1, POLD1, RFNG, PWWP2B, AKT1S1, PGAP6, LARP1, CBX8, SQSTM1, MST1R, CEP170B, TRABD, AARS1,
TARBP2, TMUB1, NIBAN2, SLC27A4, RHBDL1, RITA1, PRMT1, USF2, PICK1, SLC29A2, LRFN4, PAQR4, SSH3, TBC1D10B, HGS, PRR15, DBNDD1, SLC45A4, PRSS22, ZBTB12, CIC, HYOU1, FAM234A, INTS5, EPHA2,
FLII, FPGS, LRRC59, EPS8L2, STK11, CPTP, THAP4, PYGB, PEX5, WNT7B, EIF4H, MAF1, KEAP1, AIFM2, LTBP3, MYPOP, GFER, MEGF8, ABTB2, RAB15, FBRS, TNIP1, UNC45A, TSR3, FAM131C,
CSNK1G2, RPS17, MTA2, ATF4, WDR24, G6PD, SIX5, ZFTRAF1, ZNF282, OR1F1, UBE2Z, TCF3, PVR, RAB40C, SDF4, RAC3, HDGF, PRMT5, TBC1D9B, BBC3, KRT18, ULK1, LEMD2, DNAJC5, AP2A1
